GO term: positive regulation of mast cell activation
Species: Canis lupus familiaris
Database: Gene Ontology annotations
Description: Any process that activates or increases the frequency, rate, or extent of mast cell activation.
Identifier: GO:0033005
Parent terms: is a positive regulation of leukocyte activation; is a regulation of mast cell activation
Regulates: positively regulates mast cell activation
Child terms with annotated genes: positive regulation of mast cell activation involved in immune response (1); positive regulation of mast cell activation by Fc-epsilon receptor signaling pathway (1)
Aspect: biological process
Evidence codes: IEA electronic annotation

Genes annotated directly: involved in, IEA (4):
- CRLF2 (cytokine receptor like factor 2)
- HAVCR1 (hepatitis A virus cellular receptor 1)
- NECTIN2 (nectin cell adhesion molecule 2)
- PVR (PVR cell adhesion molecule)

Further genes annotated to more specific terms (2):
- NR4A3 (nuclear receptor subfamily 4 group A member 3)
- SPHK2 (sphingosine kinase 2)
